Organism: Homo sapiens
Source: miEAA, miRPathDB GO Molecular function mature

microRNAs (4):
- hsa-miR-133a-3p
- hsa-miR-19a-3p
- hsa-miR-19b-3p
- hsa-miR-544a

microRNA set: phosphatidylinositol binding
